TPKI-58
Homo sapiens, Probes & Drugs

Targets (6):
- CDK6 (cyclin dependent kinase 6): inhibitor; biochemical pActivity 5.71
- TESK1 (testis associated actin remodelling kinase 1): inhibitor; biochemical pActivity 5.75
- AKT2 (AKT serine/threonine kinase 2): inhibitor; biochemical pActivity 5.71
- MAP3K5 (mitogen-activated protein kinase kinase kinase 5): inhibitor; cellular pActivity 7.68
- PIK3CA (phosphatidylinositol-4,5-bisphosphate 3-kinase catalytic subunit alpha): inhibitor; biochemical pActivity 7.75
- MAP3K6 (mitogen-activated protein kinase kinase kinase 6): inhibitor; biochemical pActivity 5.86
